Organism: Saccharomyces cerevisiae
Source: TFLink, small- and large-scale evidence

Targets (657):
MSD1, PAC11, ZPS1, OST6, PSR1, AVT4, BFA1, CHA1, SYF2, SSO2, ACL4, PZF1, POP4, SNC2, COX23, IDP2, PSE1, ARP7, KRS1, RNY1, UTP13, AIM45, SED4, LDB16, MAG2,
ATG19, TOM71, LSO1, TOK1, TIS11, CDD1, PMT3, ALF1, RRB1, COG3, ARR2, MSM1, CDC14, HRT1, JEM1, UTP20, ERF2, LAS21, SRL1, IFH1, VAN1, ORC6, TEC1, RRP1, FMP32,
YCK3, CAB2, NFS1, CAF4, RFX1, DYN2, LCP5, HFA1, RSC8, GPT2, SKI6, IFM1, HIR2, PEP12, RRT14, RMD6, TAH18, ENV9, DIM1, SLN1, RSM28, TIM8, MES1, STH1, MDM10,
ANS1, DAT1, BEM3, PEX3, MSN1, SRN2, MED7, LYS1, DST1, YCK2, SLM2, SPE2, VAC17, MRPL16, DBP6, SEC61, SPT7, EGD2, SOL2, ANT1, PIG1, SEC62, LDS1, MRPS18, NCS6,
SPA2, DYN1, ELP3, PAM17, TYW1, GAL11, FIT2, YPT32, SCY1, GSH2, NUP159, GMC1, SEC24, MRS1, AIM14, SAS4, MNP1, NSP1, HSL7, SHO1, HPM1, RHO4, STP22, BLS1, OST3,
STR2, SYT1, IRC5, KIC1, STT3, TYS1, TFB1, UTP10, KIN2, RNA15, DHR2, TSA1, ALG3, SRB8, RRP17, BUD3, NPR3, MRPS8, SKN7, PTM1, CRP1, APL6, KAP114, FUN30, URA7,
POT1, PRD1, MKK2, RIB1, SHE4, MKC7, OMA1, RGD1, BUD26, JID1, MSS51, ASE1, MEC1, ALK2, BOL2, MTR4, TUB3, YCF1, ISM1, ARG8, ATS1, ERG12, ATM1, TUM1, KEL1,
RIO1, MAD2, PAR32, URB2, ATG40, AHC2, KRE1, SPR3, MEI5, NFU1, SEC16, SPC72, TUB1, PSY4, HIF1, SKG3, CDC1, RAM2, GCN1, COP1, HBS1, RAD3, STB1, DPH5, NIP1,
GTF1, BOL1, DDP1, EDE1, BRN1, VHS3, UTP8, HEK2, MET8, VID28, MON2, FCY1, SLD5, ROT2, EXO5, VMA9, SCD6, YBP2, TOF2, GIS2, UBP10, VID27, KAR1, NAT5, RRS1,
PTC6, STS1, TY1A-ER1, ARP5, RSM19, RRN5, RTC1, UTP5, VTI1, ZIM17, MRI1, DAL80, NOC2, RTP1, RDS1, GEP3, CTK3, FRM2, FUN14, TRS20, SKP2, SRB4, CHS3, THP1, TCA17,
TRM11, MRPS12, RSC3, SRS2, PHO85, RML2, RPS23A, SYH1, CTF18, PFA3, RPN1, CUB1, ATG15, CAD1, SNF8, RFA3, MPD2, UBX5, NOP7, THS1, PAN1, MDM20, PCI8, IDP1, PIH1,
CDC27, SPT23, RAD5, FCF1, SMT1, RET2, GNT1, LDB18, INN1, MRPL40, TRP1, PKC1, MNS1, SEC2, CKS1, ILV6, NSA2, SEC14, ULP1, CLB2, PBS2, MSS116, ARP6, GUP1, XPT1,
SPO14, FRS1, CLF1, SSS1, SGV1, PCA1, ERV46, QRI5, MSC2, POP8, OXP1, TRM44, MTD1, TCM62, GIR2, DSC2, SMC4, ADD37, IST1, RIF1, NDC1, KEL2, PDC5, TFG1, ATG39,
SEN34, TOR2, NUP85, TTI2, ELP4, REB1, RPL4A, EBS1, SPO22, GEP4, PHO86, SPC24, NUP42, BSC6, BRX1, SOF1, BRE1, APS1, SET1, ATR1, MRX6, RTG3, MSE1, GCN2, RFA1,
AMA1, ERS1, MIC10, MSF1, GEA1, UCC1, CUE2, LSM5, ALG11, RAD52, RGD2, BSC5, ARP1, CCT5, OSM1, FMP42, SNU56, LSM4, IOC2, YHC1, GCY1, MDL2, MLH3, SYS1, STP1,
SPC98, ECM27, POL31, FPK1, ACP1, COF1, SOD1, EDC1, MAK31, DGR2, VNX1, CPR7, COX16, VAM7, HEM14, SGO1, KRE9, MCM22, PWP2, REV7, FRE1, RIM9, SKI2, DAL81, ALB1,
MEU1, DCC1, RSM27, PRP8, TAF14, FAB1, NGL2, TDA11, CDC34, MRPL8, RPB9, SRC1, IES1, SSF2, GLO1, PRP19, MRPL28, RPO26, RRP45, DUO1, RPN12, MCM5, MRPL11, LSB5, GIM3,
MAP1, CBP1, PCH2, ALG12, NEL1, RKM5, SLS1, YCT1, AIM36, YIP5, TY1B-ER1, SMC3, THI2, BOL3, LSM8, BDH2, EGH1, DET1, BIO5, ARG7, SPB1, NOG1, TIM54, PSK1, SNF1,
NRP1, DBF20, CSR1, EMP47, SFB2, PRP16, FTR1, PET18, TIM11, FMP30, DRS1, ROG3, SSN2, PAT1, PKH3, ARN2, IBD2, AIR1, RMT2, IMD2, SIW14, ECM11, TYW3, SNX41, THP3,
NUF2, TY1A-DR4, SWI3, SRP21, CKB1, LSM7, AIP1, NCB2, GRX1, DFM1, DLD1, CKB2, MAP2, PKP1, NAB2, PTR3, CCP1, DSL1, WSC3, PTA1, UTP15, GVP36, TOM40, MAK10, MSS1,
FKH1, MCK1, TY3A-I, SGT1, REX2, MBA1, PXR1, YOX1, PIB2, ELP2, MRPL3, RPC17, ARR3, CDC45, BAR1, BRR2, SOK1, BNR1, CIK1, YRR1, PEX8, COX17, SLF1, KAR9, AGP3,
RPC10, SHE3, GET1, OPY1, SFT2, YRA2, SNL1, RAD24, STN1, SKI8, OAF3, TAF8, TRM112, GLE2, DUS1, YIH1, SKM1, DOG1, RGP1, TRX3, IDS2, DTD1, BIG1, HGH1, RRP8,
NBA1, CWH41, ESL1, ACK1, LYS9, AFG1, YIA6, RPC40, MTC1, BRR6, PTI1, MMT2, HTL1, TRZ1, MRPL15, EHD3, SGM1, CBK1, DPH2, SPO7, AVT5, SOV1, VPS30, HOP1, SPC110,
SUL2, SSK22, ECM38, ARR1, ASG1, TAH1, LCL2, RIB5, NIP100, GLO3, GRC3, DBP9, HAT1, CLP1, TAF12, COX9, SQT1, PDS5, CDC13, SPT16, TIM12, DMA1, BIO3, BNS1, STM1,
LAS1, SMC1, CTH1, RPD3, NNF2, YKU70, NST1, RPA135, NAS2, SMI1, NOB1, SRB7, GAS4, IMH1, PDC2, RRP3, CPS1, DBP8, MDM31, REC107, MIP6, CCZ1, HTS1, SSF1, SUM1,
CRR1, MTC4, REF2, SNZ1, GTT1, CHS5, FYV5, BET4, CCT3, HXT1, TOD6, TDA5, SRP54, URB1, YMD8, VMA2, RRG9, TY1B-DR4, MRPL33, DBP5, XKS1, VPS54, APL3, RRD1, PET20,
SRP14, APC9, TMA20, RRP42, GEF1, COG6, TY3B-I

Transcription factor: HTZ1 (histone H2AZ)
